# craniodiaphyseal dysplasia

Organism: Homo sapiens
Source: Harmonizome dataset DISEASES Text-mining Gene-Disease Association Evidence Scores
Set type: disease
Association: gene-disease associations from automated text-mining of biomedical literature
Measurement: association by text-mining

An osteosclerosis that results_in increased calcium concentration located_in skull which decreases the size of cranium foramina and cervical spinal canal. (Human Disease Ontology, DOID_0080032)

Genes (8):
SOST, LRP5, LRP6, WNT1, WNT3A, LDLR, CALCA, TGFB1
